protein localization to condensed chromosome
Homo sapiens, Harmonizome dataset GO Biological Process Annotations 2025

Link: http://amigo.geneontology.org/amigo/term/GO:1903083
Set type: biological process
Association: gene-biological process associations from curated gene annotations
Measurement: association by literature curation

Genes (11):
AURKB, BUB3, CDK1, CHAMP1, KCNN4, KNL1, MTBP, SPDL1, TTK, ZW10, ZWILCH
